Organism: Rattus norvegicus
Source: Rat Genome Database disease ontology annotations
Evidence codes: ISO sequence orthology; ISS sequence or structural similarity

Genes annotated directly (1):
- Sh3pxd2b (SH3 and PX domains 2B): ISO from CTD; ISO from OMIM; ISO from ClinVar PMID:20137777; 1 more

Disease: Frank-Ter Haar syndrome
An otopalatodigital syndrome spectrum disorder characterized by megalocornea, multiple skeletal anomalies, characteristic facial dysmorphism (wide fontanels, prominent forehead, hypertelorism, prominent eyes, full cheeks, and micrognathia) and developmental delay that has material basis in homozygous or compound heterozygous mutation in the SH3PXD2B gene on chromosome 5q35.1.
Identifier: DOID:0111789
Synonyms: BORRONE DERMATOCARDIOSKELETAL SYNDROME; Borrone Di Rocco Crovato Syndrome; FTHS; megalocornea, multiple skeletal anomalies, and developmental delay; Melnick-Needles syndrome, autosomal recessive; SH3PXD2B-RELATED CONDITION
Parent terms: is a autosomal recessive disease; is a otopalatodigital syndrome spectrum disorder; is a congenital heart disease; is a syndrome; is a skin disease; is a arthropathy; is a Developmental Disabilities; is a mitral valve prolapse
